# GRIN2B

Organism: Homo sapiens
Source: Harmonizome dataset Hub Proteins Protein-Protein Interactions
Set type: hub protein
Association: protein-hub protein associations from aggregated protein-protein interaction data
Measurement: association by data aggregation

glutamate receptor, ionotropic, N-methyl D-aspartate 2B. N-methyl-D-aspartate (NMDA) receptors are a class of ionotropic glutamate receptors. NMDA receptor channel has been shown to be involved in long-term potentiation, an activity-dependent increase in the efficiency of synaptic transmission thought to underlie certain kinds of memory and learning. NMDA receptor channels are heteromers composed of three different subunits: NR1 (GRIN1), NR2 (GRIN2A, GRIN2B, GRIN2C, or GRIN2D) and NR3 (GRIN3A or GRIN3B). The NR2 subunit acts as the agonist binding site for glutamate. This receptor is the predominant excitatory neurotransmitter receptor in the mammalian brain. [provided by RefSeq, Jul 2008] (NCBI Entrez Gene Database, 2904)

Genes (217):
ABLIM1, ACO2, ACTB, ACTN2, ACTN3, ACTN4, ADAM22, AKAP5, AKAP9, AKT2, ALDOC, AP1M1, AP2M1, AP4M1, APPL1, ARC, ARF3, ARHGAP32, ARNT, ARPC2, ARPC3, ARPC4, ATP1A1, ATP1A3, ATP2B4,
ATP5F1A, ATP5F1C, ATP6V0D1, ATP6V1A, BAD, BSN, CALB2, CALM1, CAMK2A, CAMK2B, CAMK2D, CAMK2G, CAMK2N1, CAPN1, CAPZA2, CAPZB, CDH2, CIT, CLTC, CSE1L, CTNNB1, CTTN, DAPK1, DBN1, DLG1,
DLG2, DLG3, DLG4, DLGAP1, DLGAP2, DNM1, DPYSL2, DSG1, DUSP4, EHMT2, EPHB2, ERBIN, EXOC3, EXOC4, EXOC7, FABP5, FAM171A1, FGD4, FLNC, FUS, FYN, GAP43, GAPDH, GLUL, GNAS,
GNB1, GNB2, GNB4, GOT2, GRIK2, GRIN1, GRIN2A, GRIN2B, GRIN3A, GRM1, GRM5, GSK3B, GSN, HOMER1, HRAS, HSPA1B, IL16, INA, IRS1, KALRN, KDM5B, KLC2, L1CAM, LCA5, LDHA,
LDHB, LGI1, LIN7A, LIN7B, LIN7C, LMNB1, LRFN2, MAGI2, MAGI3, MAP2, MAP2K1, MAP2K2, MAP2K3, MAP2K7, MAPK1, MAPK10, MAPK3, MAPK8IP1, MBP, MIB2, MOG, MPP2, MPP3, MYH10, MYH11,
MYH7, MYH9, MYL12B, MYL6, MYO1B, MYO5A, NDUFV2, NEFL, NEFM, NF1, NOS1, NRXN1, NSF, PATJ, PDPK1, PFKL, PHB2, PIK3CA, PKLR, PLA2G4A, PLCB1, PLCG1, PLP1, PPP2CA, PPP2R1A,
PPP3CA, PPP5C, PRDX1, PRDX2, PRDX6, PRKACB, PRKAR1A, PRKAR1B, PRKAR2A, PRKAR2B, PRKCA, PRKCB, PRKCE, PRKCG, PRKN, PTK2B, PTPN1, PTPN11, PTPN5, RAB11A, RAB27A, RAB2A, RAB37, RAB3A, RAB5A,
RAB6A, RAC1, RACK1, RAF1, RALA, RAN, RAP2A, RPL13, RPL13A, RPL7, RPS6KA3, RTN1, SHANK2, SLC1A2, SLC25A12, SLC25A22, SLC25A4, SLC25A5, SNAP25, SPINK5, SPTBN1, SRC, STK39, STX1A, STXBP1,
SYNGAP1, SYNGR1, SYT1, TANC1, TJP1, TP53BP1, TPI1, TUBA1A, UBC, VDAC1, VDAC2, VEGFA, YWHAB, YWHAE, YWHAG, YWHAH, YWHAZ

Link: http://www.ncbi.nlm.nih.gov/gene/2904
